Relations of Homo sapiens TSPAN17 in curated interaction databases, through Pathway Commons

TSPAN17 interacts with ACVR1B (BioGRID) [PMID 26186194]; ADAM10 (IntAct/BioGRID) [PMID 23091066]; ADCY3 (BioGRID) [PMID 33961781]; AGPAT2 (BioGRID) [PMID 33961781]; AGPAT3 (IntAct/BioGRID) [PMID 26186194, 28514442, 33961781]; AGPAT4 (BioGRID) [PMID 26186194]; ANKRD13A (BioGRID) [PMID 33961781]; ATP2A3 (IntAct/BioGRID) [PMID 26186194, 28514442, 33961781]; BMPR1A (BioGRID) [PMID 26186194]; BSCL2 (IntAct/BioGRID) [PMID 26186194, 28514442, 33961781]; CCDC115 (IntAct/BioGRID) [PMID 26186194, 28514442, 33961781]; CNNM3 (BioGRID) [PMID 33961781]; CYP51A1 (IntAct/BioGRID) [PMID 26186194, 28514442, 33961781]; DDR1 (BioGRID) [PMID 33961781]; DDX39A (BioGRID) [PMID 32393512]; DGKE (BioGRID) [PMID 26186194, 33961781]; DHRS7 (IntAct/BioGRID) [PMID 26186194, 28514442]; ENTREP3 (IntAct/BioGRID) [PMID 26186194, 28514442, 33961781]; EPHX1 (IntAct/BioGRID) [PMID 26186194, 28514442, 33961781]; F2RL1 (BioGRID) [PMID 33961781]; FAM210B (IntAct/BioGRID) [PMID 26186194, 28514442, 33961781]; FLCN (BioGRID) [PMID 35301243]; GHDC (IntAct/BioGRID) [PMID 26186194, 28514442, 33961781]; GJA1 (BioGRID) [PMID 26186194]; GNB4 (BioGRID) [PMID 26186194].
TSPAN17 interacts with GP1BB (IntAct/BioGRID) [PMID 26186194, 28514442, 33961781]; GPAT3 (BioGRID) [PMID 26186194, 33961781]; GPAT4 (BioGRID) [PMID 26186194, 33961781]; GPM6A (BioGRID) [PMID 26186194, 33961781]; GPR89A (IntAct/BioGRID) [PMID 26186194, 28514442, 33961781]; GPR89B (BioGRID) [PMID 26186194, 28514442, 33961781]; HACD3 (IntAct/BioGRID) [PMID 17353931]; HNRNPL (BioGRID) [PMID 28611215]; HS2ST1 (BioGRID) [PMID 26186194, 33961781]; KCNJ8 (BioGRID) [PMID 26186194]; KCNN4 (BioGRID) [PMID 33961781]; KDSR (BioGRID) [PMID 26186194]; KIAA2013 (BioGRID) [PMID 33961781]; LRP10 (BioGRID) [PMID 33961781]; MGST3 (BioGRID) [PMID 33961781]; MOV10 (BioGRID) [PMID 22658674]; MPZL2 (BioGRID) [PMID 33961781]; PCNX3 (BioGRID) [PMID 33961781]; PIGU (BioGRID) [PMID 33961781]; PNPLA6 (IntAct/BioGRID) [PMID 26186194, 28514442]; PRAF2 (IntAct/BioGRID) [PMID 26186194, 28514442]; PTPRF (BioGRID) [PMID 33961781]; RETREG3 (IntAct/BioGRID) [PMID 26186194, 28514442, 33961781]; RETSAT (BioGRID) [PMID 26186194]; RNF130 (BioGRID) [PMID 26186194].
TSPAN17 interacts with RNF149 (IntAct/BioGRID) [PMID 26186194, 28514442]; SC5D (BioGRID) [PMID 26186194, 33961781]; SGCB (IntAct/BioGRID) [PMID 28514442, 33961781]; SLC12A7 (BioGRID) [PMID 33961781]; SLC27A3 (BioGRID) [PMID 33961781]; SLC27A6 (BioGRID) [PMID 33961781]; SLC38A10 (BioGRID) [PMID 33961781]; SLC44A1 (IntAct/BioGRID) [PMID 26186194, 28514442, 33961781]; TBL2 (BioGRID) [PMID 26186194]; THEM6 (BioGRID) [PMID 26186194, 33961781]; TM2D3 (IntAct/BioGRID) [PMID 26186194, 28514442, 33961781]; TMEM181 (BioGRID) [PMID 33961781]; TMEM199 (IntAct/BioGRID) [PMID 26186194, 28514442, 33961781]; TMEM63B (BioGRID) [PMID 33961781]; TMEM87A (BioGRID) [PMID 33961781]; TMT1A (IntAct/BioGRID) [PMID 26186194, 28514442, 33961781]; TMUB1 (BioGRID) [PMID 26186194]; TRIM25 (BioGRID) [PMID 29117863]; TYW1 (IntAct/BioGRID) [PMID 26186194, 28514442, 33961781]; UBA1 (IntAct) [PMID 25260751]; UBAC2 (BioGRID) [PMID 33961781]; UBE2N (IntAct) [PMID 25260751]; UBE2V1 (IntAct) [PMID 25260751]; UPK3BL1 (IntAct/BioGRID) [PMID 26186194, 28514442, 33961781]; VRK2 (BioGRID) [PMID 33961781].
TSPAN17 is in a complex with CUL1 (IntAct) [PMID 14681455, 15520277, 34445249, 35301243]; RBX1 (IntAct) [PMID 14681455, 15520277, 34445249, 35301243]; SKP1 (IntAct) [PMID 14681455, 15520277, 34445249, 35301243].